# FaDu

Organism: Homo sapiens
Source: Enrichr library DepMap CRISPR GeneDependency CellLines 2023
Set type: genes whose CRISPR knockout reduces the fitness of a cancer cell line
Resource: https://depmap.org/

Genes (310):
TBC1D10C, MRPS27, PPP1R27, PTP4A1, GTPBP2, VEZT, RPS10, CCDC137, SINHCAF, NDUFV1, RELA, ISCA1, ALX3, LYPLA1, FSCN2, CCNC, GMNN, LRRC37B, PPFIA1, ENSA, OR4X1, PDSS1, MED10, KCNA10, GRHL2,
MRPL44, ASH2L, LARS2, C1orf162, BNIP2, BTAF1, GTSE1, ASNS, METTL17, TXNRD1, ARL16, HSD17B12, PNISR, DRAP1, PTGES3, NOA1, CYB5R4, AQP7, NDUFA2, OR2V1, NDUFB1, RPL36A, STARD7, IDH3A, ATXN10,
TAFAZZIN, WARS2, GTPBP1, CACNB3, MRPL40, SLC25A38, ZNF730, TAGLN2, NPM1, BRAP, WDR70, H2BC18, SLC25A5, NFKBIA, PPY, CD2BP2, CCDC12, LGALS9, MRPL23, KRTAP10-1, C9orf78, SSBP3, KRTAP9-3, CAND1, TMX2,
VMA21, CMC1, SOCS3, OR6C6, MCRIP1, H2AC8, TUFM, H3C11, KRTAP10-9, GOT2, MRPL30, POM121, WAC, RHOC, ADAT3, MRPS17, GFM1, ATP5PF, RPL13A, MDH2, CEP85, GCGR, ARPP19, BCS1L, CCDC51,
BET1, AP5B1, NXT1, MYBL2, WDR36, EP300, GCSH, SSBP1, PSMG1, ATP5PO, BOLA3, DROSHA, RPL35A, REXO2, ZFX, MRPS6, DCTN1, PNKP, DCXR, FARS2, ORC3, IREB2, LCMT1, INTS14, LCE3A,
PRRC2A, SHLD2, MRPL16, EEF1A1, IGLON5, C1QBP, MICOS10, FRG2C, YWHAZ, RRN3, CTRB2, MRPL18, MRPL51, MRPS2, UBB, MRPL20, BRD1, SMS, RNF168, CD7, RARS2, RPL6, TOX4, MRPL47, FGF4,
UBE2V1, TIGD3, RABL2A, NDUFA1, DNAJA1, DSTN, PRORP, GGTLC1, TRUB2, CDC42SE1, CDC42EP2, RPL23A, TWF1, KDM8, MRPL14, LCE3C, TNPO1, BRI3, MRPL50, RPL15, CDCP2, UTP14A, RPRD1B, PTDSS1, GLRX5,
SFTA2, DPY30, MRPS18C, NSMCE2, MRPS25, NDUFS3, FAAP100, NSUN4, FAM89B, MRPL24, TKT, MRPL17, ERAL1, RPL7L1, MRPL12, TIMM50, PDE6G, PRCC, MRPL19, COQ2, SPANXN3, DUS1L, NDUFS2, SKIC2, MRPL11,
RPSA, COASY, RPL21, RPS2, MED7, SLC16A3, SNRPA, FCGR1A, SAFB, CENPP, FLII, TACC3, TMEM230, INTS4, LENG1, EHBP1L1, BRMS1, AARS2, C18ORF21, NCOA4, ACAD9, VPS4A, GADD45GIP1, LCE1F, LIN54,
MRE11, SLC25A10, PARS2, COXFA4, OLFML3, POLR2M, SLC25A26, DARS2, NOTO, STX4, QRSL1, LCE2C, PRB2, ZNF658, NSMCE1, H2AC7, HAPLN2, RPP25L, STN1, CENPX, KGD4, COX6B1, ZNF91, ASCC3, MRPS18B,
COX6C, NRBF2, SPRR1A, MRPS33, MRPL54, COA5, DUXA, NDUFA13, UCHL5, CTAGE9, TEFM, RMND1, ATP5MG, SMG1, TMSB10, RNASEK, NARS2, NFRKB, PC, MRPL9, TWNK, TCERG1, BMP8B, MRPL3, MRPL28,
MT2A, TRMT10C, PCNX3, LRRC45, NPB, RPUSD4, LGALS9B, AURKAIP1, PRDM10, C1D, HEXIM1, ATP5MC1, STAMBP, COX5B, SLX9, MRPL22, MRPS26, NDUFB4, SPRR1B, PCYT2, ST3GAL1, OR51I2, SLC2A1, PPP6C, UBE2S,
CEP131, RAC3, RBM5, MT1G, C7orf25, HSD17B10, ENO1, RMI2, RAB6A, SNRPD3
